TGFB3
Homo sapiens, Harmonizome dataset Pathway Commons Protein-Protein Interactions

transforming growth factor, beta 3. This gene encodes a member of the TGF-beta family of proteins. The encoded protein is secreted and is involved in embryogenesis and cell differentiation. Defects in this gene are a cause of familial arrhythmogenic right ventricular dysplasia 1. [provided by RefSeq, Mar 2009] (NCBI Entrez Gene Database, 7043)

Link: http://www.ncbi.nlm.nih.gov/gene/7043
Set type: interacting protein
Association: protein-protein associations from low-throughput or high-throughput protein-protein interaction data
Measurement: association by data aggregation

Genes (42):
ZFYVE9 SMAD9 BIRC3 ITGB6 TAB2 CCL20 PDPK1 ELAVL1 VASN CHMP2A SHC1 CCN2 BIRC2 SMAD3 TGFBR2 CTNNB1 TGFB2 SMAD2 AXIN1 ENG FMOD FKBP1A SMAD5 NRAS BAMBI
ACVRL1 RRAS HRAS ITGAV SPTBN1 TGFBR3 SDC4 RPS6KB1 EIF2A SMAD1 LTBP3 TGFBR1 TAB1 MAP3K7CL XIAP PML MAP3K7
